Disease: Familial hypocalciuric hypercalcemia type 1
Species: Homo sapiens
Database: Orphanet rare diseases and associated genes
Identifier: ORPHA:93372
Parent terms: is a Familial hypocalciuric hypercalcemia

Associated genes (1):
- CASR (calcium sensing receptor): disease-causing germline mutation(s) (loss of function)
